Organism: Schizosaccharomyces pombe
Source: Gene Ontology annotations
Aspect: molecular function
Evidence codes: IBA biological aspect of ancestor; IMP mutant phenotype; ISS sequence or structural similarity

Genes annotated directly (2):
- fsf1 (sideroflexin Fsf1): enables, ISS
- avt5: enables, IMP PMID:20388511; IBA

GO term: L-serine transmembrane transporter activity
Enables the transfer of L-serine from one side of a membrane to the other. L-serine is the L-enantiomer of 2-amino-3-hydroxypropanoic acid.
Identifier: GO:0015194
Parent terms: is a L-amino acid transmembrane transporter activity
